Organism: Homo sapiens
Source: DisGeNET, all sources
Class: Disease or Syndrome

Score below 0.1, mostly text-mined (8):
GRB2 LTA NHS SERPINF1 CXCL12 VEGFA MIR126 MIR146A

Disease: Visually threatening diabetic retinopathy
UMLS: C0339470
